FHL2 (four and a half LIM domains 2)
Homo sapiens, TFLink, small- and large-scale evidence

Targets (5):
CDKN1B, RELA, CCND1, NFKB1, CDKN1A
